Disease: hereditary spastic paraplegia 62
Species: Homo sapiens
Database: Rat Genome Database disease ontology annotations
Description: A hereditary spastic paraplegia that has material basis in mutation in the ERLIN1 gene on chromosome 10q24.
Identifier: DOID:0110813
Synonyms: autosomal recessive spastic paraplegia 62; autosomal recessive spastic paraplegia type 62; spastic paraplegia-62; SPG62
Parent terms: is a autosomal recessive disease; is a hereditary spastic paraplegia
Evidence codes: IAGP association of genotype and phenotype

Genes annotated directly (1):
- ERLIN1 (ER lipid raft associated 1): IAGP from ClinVar; IAGP from OMIM; IAGP from ClinVar PMID:16199547; 4 more
